# mitochondrial fission

Organism: Gallus gallus
Source: Gene Ontology annotations
Aspect: biological process
Evidence codes: IBA biological aspect of ancestor; IDA direct assay; IEA electronic annotation; ISS sequence or structural similarity

The division of a mitochondrion within a cell to form two or more separate mitochondrial compartments.

Genes annotated directly (6):
- DNM1L (dynamin 1 like): involved in, IBA; IEA
- FIS1 (fission, mitochondrial 1): involved in, IEA; IBA
- GDAP1 (ganglioside induced differentiation associated protein 1): involved in, IBA; IEA
- MTFR1 (mitochondrial fission regulator 1): involved in, IDA PMID:15389597; IBA
- MTFR2 (mitochondrial fission regulator 2): involved in, IBA; IEA
- SLC25A46 (solute carrier family 25 member 46): involved in, ISS; IBA; IEA

Genes annotated directly: involved in, IEA (4):
MFF MIEF1 MTFR1L MUL1

Identifier: GO:0000266
Synonyms: mitochondrial division
Parent terms: is a mitochondrion organization; is a organelle fission
Child terms with annotated genes: mitochondrial membrane fission (2)
